AKR1D1 (Homo sapiens): relations recorded in curated interaction databases

AKR1D1 interacts with AKR1B10 (IntAct/BioGRID) [PMID 26186194, 28514442, 33961781]; AKR1C1 (IntAct/BioGRID) [PMID 26186194, 28514442, 33961781]; AKR1C3 (IntAct/BioGRID) [PMID 26186194, 28514442, 33961781]; APLNR (IntAct/BioGRID) [PMID 28514442, 33961781]; CKMT2 (BioGRID) [PMID 33961781]; DIRAS1 (IntAct/BioGRID) [PMID 26186194, 28514442, 33961781]; E2F1 (BIND) [PMID 12808131]; GEMIN5 (IntAct/BioGRID) [PMID 26186194, 28514442, 33961781]; PLXDC2 (BioGRID) [PMID 26186194, 33961781]; SIRT1 (IntAct/BioGRID) [PMID 26186194, 28514442, 33961781].